WICH complex
Homo sapiens, HGNC gene groups

Chromatin remodeling complex required for maintaining chromatin structure by regulating the spacing of nuclesomes during replication. It is recruited to the replication foci through a direct interaction between the BAZ1B subunit and the DNA clamp PCNA. It opens up chromatin after nucleosome assembly upstream of the replication fork and prevents aberrant heterochromatin formation shortly after DNA replication. The BAZ1B subunit phosphorylates H2A.X Tyr-142 regulating the H2A.X DNA damage response. Particularly important during embryonic and neonatal development, especially for craniofacial features. References: PMID:21326359.

Identifier: HGNC group 3338
Parent terms: subgroup of ISWI complexes

Members (2):
- BAZ1B (bromodomain adjacent to zinc finger domain 1B)
- SMARCA5 (SNF2 related chromatin remodeling ATPase 5)
